# hydroxyzine

Organism: Homo sapiens
Source: DSigDB
Evidence: approved drug, PubChem bioassay activity

Targets (5):
- CYP1A2 (cytochrome P450 family 1 subfamily A member 2)
- CYP2C19 (cytochrome P450 family 2 subfamily C member 19)
- CYP2C9 (cytochrome P450 family 2 subfamily C member 9)
- CYP2D6 (cytochrome P450 family 2 subfamily D member 6 (gene/pseudogene))
- CYP3A4 (cytochrome P450 family 3 subfamily A member 4)
